# gallbladder primordium

Organism: Mus musculus
Source: Alliance of Genome Resources curated wild-type expression
Aspect: anatomical structure

Genes expressed here (10):
- Cdh1 (cadherin 1): (TS17, immunohistochemistry) PMID:24390927
- Pdx1 (pancreatic and duodenal homeobox 1): (TS15, RNA in situ) PMID:23951403
- Eps15 (EGFR pathway substrate 15): (TS17, RNA in situ) PMID:7566980
- Hlx (H2.0-like homeobox): (TS17, RNA in situ) PMID:8901056
- Met (met proto-oncogene, receptor tyrosine kinase): (TS15, RNA in situ) PMID:23951403
- Sox17 (SRY (sex determining region Y)-box 17): (TS16, RNA in situ) PMID:23951403; (TS17, RNA in situ) PMID:23951403; 3 more
- Hhex (hematopoietically expressed homeobox): (TS17, immunohistochemistry) PMID:17580084
- Hnf4a (hepatic nuclear factor 4, alpha): (TS15, RNA in situ) PMID:8052626
- Jag1 (jagged 1): (TS17, RNA in situ) PMID:9108364
- Dtna (dystrobrevin alpha): (TS17, immunohistochemistry) PMID:15261837

Identifier: EMAPA:16713
Parent terms: part of biliary bud; part of liver and biliary system
